Organism: Mus musculus
Source: Alliance of Genome Resources curated wild-type expression
Aspect: anatomical structure

Genes expressed here (7):
- Wnt7b (WNT family member 7B): (TS28, RNA in situ)
- Dnmt1 (DNA methyltransferase 1): (TS28, RNA in situ)
- Kdm1a (lysine (K)-specific demethylase 1A): (TS28, RNA in situ)
- Wnt10a (WNT family member 10A): (TS28, RNA in situ)
- Wnt4 (WNT family member 4): (TS28, RNA in situ)
- Wnt6 (WNT family member 6): (TS28, RNA in situ)
- Nkx3-1 (NK3 homeobox 1): (TS24, RNA in situ) PMID:10215624; (TS25, RNA in situ) PMID:10215624; 3 more

Structure: epithelium of bulbourethral gland of male
Identifier: EMAPA:29790
Parent terms: part of bulbourethral gland of male
